# lung cancer

Organism: Homo sapiens
Source: Harmonizome dataset DISEASES Text-mining Gene-Disease Association Evidence Scores
Set type: disease
Association: gene-disease associations from automated text-mining of biomedical literature
Measurement: association by text-mining

A respiratory system cancer that is located_in the lung. (Human Disease Ontology, DOID_1324)

Genes (2247):
EGFR, TP53, ALK, NRAS, KRAS, HRAS, EML4, SMUG1, ERCC1, ENO2, GRP, AKT1, NKX2-1, CYP1A1, ERBB2, PCSK9, GSTM1, RRM1, ATP2C1, CDH1, CASP3, ROS1, CDKN2A, TOP1, KRT19,
BIRC5, MET, MYCL, B4GALT5, VEGFA, XRCC1, RASSF1, BAX, CCND1, FHIT, TYMS, PTGS2, MMP9, MMP2, CHRNA5, MTOR, ERCC2, GSTP1, CHRNA3, NAPSA, GSTA1, GSTA2, GSTA4, GSTA3, PIK3CA,
CHGA, IGF1R, CIMIP1, PTEN, SYP, GSTT4, COL18A1, GSTT1, CYP2A6, STAT3, DUS2, PCNA, TERT, MUC1, HNRNPA2B1, ERBB3, STK11, APP, NCAM1, VEGFC, ABCB1, IL2, KIF5B, ABCC3, ANXA5,
BCL2L1, KRT7, JUN, CASP9, OGG1, RARB, CLPTM1L, EPHX1, CASP8, SRC, ABCG2, PARP1, TNFSF10, CDKN1A, CHRNB4, XRCC3, FLT1, CD4, CSF3, ALB, H2AX, CCNB1, HIF1A, KDR, CD44,
DPYSL5, RET, PROM1, FGFR1, CSF2, MAGEA3, PDPN, SST, HDAC9, CYP2E1, SLC5A7, MDM2, ASCL1, FGF2, BCL2, TGFB1, CYP2D6, CHRNA4, DNMT3B, POMC, SCGB1A1, FN1, IGF1, HSP90AA1, MIR21,
SLC2A1, CYP2D7, RBM5, BCL2L11, DDR2, KRT20, PLAU, PPIG, CD34, SOX2, CADM1, MYC, KRT5, ZEB1, ATM, ZHX2, TNF, CDK4, IL6, DICER1, ERBB4, CDH2, AVP, CYP2A13, AKR1B10,
MVP, DAP, NMB, GART, XIAP, HBA2, IGFBP3, NOTCH1, DHFR, PTHLH, DAPK1, XPC, CALCA, KEAP1, ALPG, ALPP, BRCA1, ALPL, NQO1, TYRO3, SEMA3F, SEMA3B, ESR1, CD6, DNMT1,
HBA1, RB1, AXL, AREG, GRPR, AHR, FASLG, HPGDS, XAGE1B, CDK2, JPT1, TRPC7, SPP1, CYP1B1, KCNH4, MMP7, CTNND1, FOS, ERCC5, TMEM11, CRYZ, HNRNPDL, HNRNPC, CDH13, TIMP1,
ACKR5, CXCL8, TNFRSF10B, MAPK3, DCK, CRP, TYMP, SOD2, CDK1, RAD51, GSTM3, B3GAT1, MGMT, CAV1, NFE2L2, HYAL2, RPS6KB1, FGFR2, ANKRD11, CDAN1, NTS, HLA-A, MAGEA1, GAPDH, CHEK1,
HYKK, HDGF, PXN, XPA, TIMP2, PPARG, SOX1, CTLA4, CNN1, CAT, SFTPC, EIF2AK3, F2, ACTB, ALDH1A1, GPX1, ESR2, MSLN, TAP1, MMP1, NPS, SKP2, PCSK7, ABCC1, APEX1,
DNTT, PTGER4, MAP2K1, CTSB, RAC1, EZH2, MAGEA4, CDKN1B, RAC3, CA9, MC1R, ENO1, IL1B, CXCL12, KRT18, ACTG1, S100A2, PRDX1, H3-7, PLK1, DPYD, CDC25C, PRKDC, H3-3B, H3-3A,
SAT1, EPCAM, ERCC4, GSTM2, HLA-B, AKT2, AMPH, CD82, TAGLN, ANXA1, FOXP3, ICAM1, RCVRN, MCRIP2, PPP1R13L, MIR17, HSPA4, C19orf48P, CYP1A2, IFNA1, ABI3BP, MTA1, IGHV3-30, MAPK8, GLE1,
SSTR2, CABYR, NANOG, WIF1, MIR210, BECN1, DIABLO, SHOX2, FTH1, PNMA2, HPD, CRMP1, BIRC7, FTL, NAT2, MLH1, EPHA2, TBX1, TLR9, NMBR, RALBP1, GPX4, AFP, LCK, RRM2,
PGF, GPX5, CDA, CTNNB1, WNT7A, PTN, LOX, MKI67, SRSF1, TWIST1, NPRL2, B2M, RUNX3, ZNF135, CYP2B6, BMI1, ITGB1, TSPO, TF, CD74, PDZD4, MCM7, PDGFRB, HDAC1, CD24,
CEACAM6, PLG, EIF3A, MTHFR, MIR31, SMARCA2, SFTPB, GSTM4, PTPA, FOXM1, FUT4, SLC7A5, CD9, CDX2, NDUFC2, BRS3, GPC5, APAF1, RALA, PDGFRA, MMP8, WT1, ELAVL4, FPGS, KRT8,
BIRC2, NFKBIA, SCN10A, ZMYND10, ALDH3A1, TXNL1, RASSF5, MIR145, DDIT3, LGALS1, AURKB, PDYN, UGT1A1, CASP7, WWOX, IGF2, RECK, KLK15, MMP12, TNS1, BIRC3, F3, EIF4EBP1, SPAG9, SMAD2,
DHDH, TIMP3, DYNLRB1, HPGD, RELA, CALB2, CIP2A, PARD6A, DCXR, TAC1, IL2RA, CAMKK1, SLC35F2, CXCL5, EPHB4, EPHB6, MSH2, IL3, CACNA2D2, MAGEC1, BRMS1, MPO, AIMP2, BRMS1L, CDK6,
TRAF3, CD86, EIF4E, GAST, MMP14, JAK2, SP1, SRY, ROBO1, ESM1, CREB1, ADAM28, ABHD14A, SCGB3A1, TP63, TLCD3A, BAG6, TXN, FLT4, MCM2, CD68, TGFBR2, CDC25A, XRCC6, HPSE,
DESI2, PSMA4, ITGA9, EZR, CXCR2, SMARCA4, ITGA3, PPP2R2A, MUC4, VIP, MIR183, UGT1A6, RIOX2, ELAVL2, HNF4A, ASPH, NCOA1, EGR1, NEDD9, ELANE, DKK1, CD80, SEZ6L, LGALS7, SFN,
PNMA1, DVL3, RARS1, DVL1, MX1, ILK, HGF, F8, SDC1, EBF3, SMAD3, ADA, CDC42, S100A4, HTR3A, HP, PGR, RHAG, EPO, GATA5, CEACAM5, OXA1L, ZEB2, IFNA17, CCKBR,
TNFRSF10A, MMP10, IL1A, VEGFD, HPR, PKM, CHFR, DDR1, SLC29A1, AXIN1, ANXA2, TP53BP1, STMN1, THBS1, MIRLET7C, CTDSPL, CBL, PCBP4, PDGFB, TK1, MYL6, PGRMC1, CYP3A4, ABCC10, ODC1,
FGF1, NEMF, GSR, JPT2, NME2, XRCC4, CHRNA6, INSM1, FGF9, MFSD2A, IL24, PPIA, LYZ, PSG9, RBL2, HLA-C, KLK3, MMP11, POLR1G, CFLAR, HSP90B1, AIFM1, CEACAM1, DLL4, ACE,
TCF21, IL10, KCNAB2, POLD4, IL32, GLB1, IFNA21, DUSP6, FSCN1, DKK3, FEN1, NKX2-8, CCK, WFDC2, CCND3, ITGA11, GGT1, RASSF8, CT83, TACC3, CCR7, DECR1, DPYSL3, NR2C2AP, CD79A,
NOTCH4, PDCD4, UMPS, CSTA, FASN, CEBPG, MMP3, CXCR4, ZIC4, RNASEH2A, LAYN, TMEM88, GLI1, FGF19, ATG5, ARHGDIA, KLF6, FAXDC2, SMAD4, ID1, CXCL10, IREB2, PTGES, CCNB2, CXCL14,
FZD9, GGH, TNFRSF1A, GJA1, FOLR1, RPS6, THBD, SIRT1, HMOX1, TPBG, RPSA, EREG, MIR93, CCL2, UBA7, PLA2G4A, KRT14, WWTR1, HPCAL4, EPB41L3, NOTCH3, CRKL, BAG1, SAA1, HORMAD2,
PEBP1, FOSL1, HMGB1, ANKRD6, HOXD3, YBX1, TFRC, PTPRD, SFRP1, CLPTM1, ITGA2, AKT3, S100P, FOXN1, DNAH8, IDO1, SLC10A1, PTPN11, ABCC4, CCNE2, CDC6, IGFBP2, SLC34A2, TUBA1A, GSN,
MIF, SALL4, PPP4C, PRR13, H4C3, H4C2, H4C1, H4C6, H4C5, H4C4, H4C12, H4C11, H4C9, H4C8, MUC5B, H4C15, CCNA2, SCUBE3, H4C14, SYT1, KIR3DL1, GGT2P, H4C13, KLRK1, TUSC2,
SHH, H4C16, PRRC2A, CCNA1, INSR, CD276, CTSD, C1QBP, GPRC5A, WNT2, TMPRSS13, PPP1R13B, SFTPD, KNG1, SOCS3, NKD1, ELAVL3, THY1, CDCP1, PEBP4, TUBB, SERPINB1, DSC3, PRF1, ACP3,
FSCN3, DLEC1, IL4, CDC25B, DDC, NDRG1, EPHA7, REEP5, XRCC5, CD83, NT5E, TM4SF1, ECT2, XPO5, MIR222, CCDC6, INS, ADAM8, WNT5A, SELP, CXCL1, IFNA2, E2F3, ASB8, MTAP,
STK26, RTN1, DMBT1, CTSL, ABCC2, GMNN, AURKA, RHOB, SPAM1, TPI1, SOX4, BARHL2, GZMB, IWS1, DSC2, TDG, ATF3, CDC27, CTAG2, IFITM1, SIX3, CCNE1, ITGAM, CHRNB3, MYB,
STAT1, SEBOX, LGALS3BP, ARHGEF18, ARHGAP1, SELE, MCL1, BSG, TOP2A, FSCN2, UGT1A7, SEMA4B, EGFL7, HPRT1, DCT, FOXF1, MPIG6B, SERPINE1, TOP3A, CXCL9, SELENOF, SNAI1, FOXA2, MAGEB2, WNT1,
CHRNA9, GATA6, TENM1, TNC, AKAP8, TUBB2A, HYAL1, DLC1, ADAM9, PPP1CB, CCL21, UIMC1, YARS1, AMD1, PIAS3, HOXA1, MED19, CXCR1, HHIP, EPB41, ARMC8, SERPINC1, GHRH, NLE1, G3BP1,
HMGA2, TUSC1, JUP, EBAG9, GUSB, XRCC2, LGALS3, PTH, CDKN2B, MAP4, TTC12, MGAM, MAP4K1, LEFTY1, BHLHE40, TGFB2, MLX, MDC1, DNMT3A, CDC20, CHEK2, SMO, NRP2, CYP2F1, PPP2R1B,
EPHA3, MAP2, EGLN2, TMPRSS4, CFH, RAB5A, BPIFA1, MDK, LEP, ITGB4, DROSHA, TJP1, ALDOA, TPX2, SACK1A, HOXA5, UGT1A9, MIR137, SSX4, AKR1C1, SSX4B, SSR1, GALNT14, GADD45A, PRKCI,
SULF2, STMN3, NR3C1, LYPD3, NUF2, RALB, RBM6, H2BC7, H2BC4, ING4, PIDD1, LRP1B, MGP, NES, LATS2, SSTR3, CYGB, YAP1, EFNA1, CSF1R, CFL1, AKR1C3, SRR, SEMA4A, UGT1A10,
EEF2, LAPTM4B, AGER, TKTL1, E2F1, SECISBP2L, LRRC42, STK32A, MAP2K4, ANKRD18A, ZNF322, ZNF322P1, IGF2R, PARP3, C4BPA, UGT1A5, TBPL1, TRIT1, CDCA5, CTSS, SLPI, PCYT1A, CD27, TEK, AKAP12,
HOXA9, WEE1, ABCE1, CCNY, UBE2K, EPOR, PER1, ATG7, MAP3K20, USP1, EXO1, MYO18B, SULT1A1, DACT2, ANGPTL1, MAGEB1, FGFR4, HLA-G, FGF10, TSG101, RIC1, NME1-NME2, RASA1, KLK11, CSNK1A1,
MIR100, MYCN, RASSF2, GADD45B, ABI3, TBXAS1, PIP, MIR221, GTF2H1, IL7, TP53AIP1, CYP4B1, EFNB2, UBE2C, GSK3B, FOXJ3, SZRD1, RPS6KB2, AHRR, RRM2B, BMP2, ERCC3, TTR, MSH5, HTATIP2,
MMP15, MAGEA12, GCLC, NEK2, GPAT3, ITGA5, VDAC1, PRKN, USP25, NME4, PCBP1, IGLV2-8, CBLL2, NME3, BUB1, NPPA, HOXD9, MBD4, ARHGAP5, TGFBR3, CRK, BCAR1, TRIM28, STK3, MTMR11,
VWF, GABARAP, RAD52, TFG, MAPK14, NUMB, PCCA, DNAI7, FEV, PHPT1, MCM6, HEY1, RAD17, LDHA, PIGF, GOT2, BHLHE41, PTPN12, ADK, FZD6, ACTN4, FOXA1, SNAI2, SNX1, UGT1A8,
CXCR3, SCRT1, SERPINB2, CCND2, ZBTB7A, KLK13, TAPBP, MST1, TFPI2, KRT15, UGT1A4, HSPB1, RTN4R, S100A6, ARHGAP19, NRP1, TPPP, TERF1, CCL22, EFEMP1, CLDN1, PTGIS, ZNF16, AR, POU5F1,
TMSB10, BAD, DDX21, IGSF3, ANTXR1, MIRLET7A3, NUDT1, RIPK4, CALM3, DES, RBM10, CALM2, HMGB3, TGFBR1, SFTPA2, PAOX, CARD17P, ELAVL1, ANXA3, RICTOR, TRIM29, PTPRC, SSTR5, RGS11, GNAI2,
THRB, OPCML, NHSL3, FZD8, SHISA3, AREL1, CASP2, ELMO3, INTS14, MAP2K3, FDX1, CALM1, MIR96, AGFG1, VDR, FGFR3, CCNH, NKD2, OPRM1, AGO2, SLC19A1, IL15, PGK1, ACR, REST,
MAGEA10, EIF5A, WDR48, UGT1A3, CALR, MIR146A, TGFA, RAD9A, LZTS1, LAP3, IPO8, PTK2B, NOCT, MEOX2, RGS17, NTRK2, PPM1D, MRE11, CP, PDPK1, HBE1, PRIMA1, SHC1, OAT, OCIAD2,
BCL2L2, LIG4, CDKN1C, PPP2CA, ANG, HMGA1, CASP10, DDX53, PRDX5, GRAP2, CASP5, HYAL3, DCTD, SFTPA1, NEURL1B, SLC71A2, PIEZO2, PRDM14, SBNO1, ATXN7L2, LAX1, CD40, TIFA, KHDC4, SOX21,
GPC3, FADD, BRD3, ANGPT1, GAL, FUT6, PTPN13, MIR98, TMEM205, PDCD1, MYCLP1, HK1, TFAP2A, ITGAV, CILK1, MIR32, SLC35A2, POU3F2, TGFB3, PPP2CB, SSRP1, VEGFB, S100A9, TGM2, PML,
NEUROD1, BTC, NKIRAS1, JAK1, USF2, IL22RA1, LGSN, BRAF, HNRNPK, SSTR1, POLR2A, MIR197, PTTG1, IQGAP1, MCAM, CDH5, SARS1, SLC28A1, SDC2, KIT, GOT1, ACLY, CD151, CD59, EBF2,
BRCA2, NTM, TSPYL1, DMTF1, DBNL, TBC1D10A, ITPRIPL2, SUSD5, FRMD8, CSN1S1, CCL20, REL, APCS, DAND5, LTK, LMO3, PPBP, MMD, GATA3, SHPRH, CA12, MIB1, NBPF10, LYVE1, DVL2,
NRG1, ISG15, LGALS8, POU5F1B, FAT3, TLR4, SPARC, JUND, ANPEP, SEMA3C, BABAM2, MT3, THBS2, SERPINF2, CNTN1, CASP6, PIWIL1, SELENOO, H2BC26, CTHRC1, MEGF6, ING2, HK2, GPI, H2BC18,
MTRR, PLCH1, PKP1, BMP4, H2BC1, PSMD2, H2BC5, H2BC9, IL7R, SPRY1, PRKCA, NDC80, ID3, POR, CXADR, PPARD, METTL6, ROCK1, ANKS1A, EIF4A2, SMAD7, NSD3, CDK20, PGD, EPHB1,
HNRNPA1, ETV4, IFT122, HOPX, IGFBP7, STX8, IRS1, IBSP, F10, PTPRG, KLK10, CD19, TIE1, VASH1, IGLL5, SLC31A1, PSMD4, RPA3, YY1, PAX8, CDH3, KDM2A, CPM, MIR186, BUB1B,
RAD23B, DGCR8, ARHGAP17, MTA3, MIR192, CUL1, SEC62, ALDH2, PDCD1LG2, FBXO17, IFNG, SDF4, PHF20, LTA, ZBTB3, DACH1, JUNB, PIGR, NBL1, GRAMD4, DAB2, RBX1, KMT2A, CDH6, L1CAM,
ANGPT2, GRB2, POLL, SELENOS, C16orf89, SAXO1, COPS5, KIF11, UBE2N, RAPGEF5, PALM2AKAP2, ETS1, DAAM2, CYP2C9, PYGM, MICA, RNASE1, ERAS, FAM13A, PRDX4, MRI1, SNIP1, BRDT, MRM2, CD63,
CD69, COX7A1, MTDH, LDHC, HOXB2, CD40LG, COMT, MNX1, CA5BP1, NDUFS3, IFNB1, CCDC27, LIMK1, KAT5, EVX2, PRC1, RAB37, DOK4, AVPR1B, PDXK, LRRN4, PAX5, IL18, GLRX3, PRMT5,
CLDN18, MT1A, ALCAM, PPP2R5B, NDUFB11, PLEKHN1, SFRP2, CHKA, ETS2, ARHGAP9, AKR1C4, SPSB1, CCL13, ACSL1, TCF4, ALDH1A3, NEK8, MPZL2, GIMAP4, VCAM1, LDHB, MIR22, PPP5C, STYK1, MIR203A,
HAUS3, NUCLEOLIN, RGCC, UPRT, CLDN7, USF3, GPR162, PHACTR3, ZNF875, TSC2, DCUN1D1, PRKD3, MRPS7, TPPP3, TG, SKP1, ENTPD8, TARS1, MIR26B, PRKCE, NNAT, AGR2, GCSH, CLEC10A, CTCF,
CSRNP1, FERMT1, MAP1LC3A, EEF1A2, C12orf57, ULBP1, ADGRB3, DEPDC1B, FOXO1, FES, SSTR4, RTN4, ZNF224, MACF1, RRAD, MSN, RPL27A, ST7L, EIF5A2, CYP2C19, TPM3, TSPAN1, HSPA2, PPCS, FLT3,
SRP72, SPDL1, C21orf58, TAF5, ECHDC3, FMR1NB, KGD4, BIK, VCAN, POLK, SERPINB9, PPP6C, MEN1, IGLV2-14, FUT7, FAT4, PKN1, CSMD3, CPEB1, EPHA1, CTNND2, S100A11, PHC2, RCHY1, DUSP3,
PCSK1, CTCFL, ING3, GAS6, GTF2H4, TMED4, FOXC2, FERMT2, AQP3, LTF, S100A8, MYLK, PDCD5, COA8, SOX18, NTRK1, GADD45G, SRGAP1, GLI2, FGF7, DDB2, PPP1CA, HIF1AN, ADAM12, BMX,
CBS, PBX2, RAN, UBE2S, GSS, NRCAM, MIR212, VAV1, TMEM209, ATXN3L, NT5C1B, NDUFB4, FAM156A, ITGA1, CMTM7, NSUN3, RELB, MMP26, MST1R, MTA2, PEA15, VCL, GNAT1, EFNA3, PHB1,
NDUFA13, TGM1, PPP3CC, ESYT1, WDCP, NOTCH2, MSANTD3, ZDHHC11, ADPGK, HOXA11, SRRM4, CA4, HEYL, CIITA, SRI, EPHB3, AMFR, FBXW5, POU4F3, ADAM17, NOTCH2NLA, PRDM2, CTSK, CGGBP1, IVL,
THEM4, NUDT5, LIG3, PLAUR, PHLPP2, PPP3CB, TOX4, TFDP1, NMU, SLC7A5P2, UNG, EDRF1, KCNH5, HNRNPL, FURIN, GINS2, SERPINB3, PPP1CC, NAT14, RIOK1, SPACA9, JOSD1, TRIM69, SPC25, RBMXL1,
TSN, HOXB3, PLCL1, MIR10B, ARAF, CCL19, H2BC6, H2BC8, H2BC10, PBRM1, TACC1, ANAPC5, PRP4K, HBEGF, EIF4A1, PHLDA2, IGFBP5, MAD1L1, TOB1, MACC1, MPG, CLEC3A, BBS2, TXNDC12, PPARA,
PPP3CA, FOXL1, UBE2E1, PTK7, FOXR1, ATR, MIR133B, CUL3, TLR7, NFKB1, CAV2, PAX2, CTSH, HKDC1, PRR11, APOLD1, TLK1, DDT, CLEC2B, TSPAN14, PPEF1, CMSS1, HIP1, TXNRD1, GSTT2,
XXYLT1, GORASP1, LRG1, HMX2, DSG3, LIN28B, PAM, ZKSCAN7, RNF149, CRH, SPSB3, PGAM1, FCGR1A, TAFA4, EGLN3, UBE2H, VCX, MIR25, AQP5, DIXDC1, CRTAM, ASXL1, KLK6, USP7, SMAGP,
KISS1, SOX9, HDAC3, EDN1, TRO, SEMA3A, FST, ARMCX1, ZNF143, MT1B, CAPN8, PTCH1, STARD6, GPR19, FER, SLC16A3, GSTT2B, PTER, HID1, EIF4B, USP8, PYGB, S100A7, CALU, YBX3,
BNIP3, AASDHPPT, CRTC1, C8orf34, CDCA8, WNT2B, CCPG1, GINS3, SERPINA1, ABHD11, TMEFF2, PYGL, LIG1, TMEM45B, FOXQ1, CYP24A1, EIF4E2, ZBTB32, HES3, CCN1, MARK2, TAGLN2, DSTN, SQSTM1, R3HDM2,
KIF15, FLNB, PC, TOP2B, MBD3, GATA2, LEMD1, MAP4K4, PAK1, LSR, MCRS1, COTL1, RAC2, SMPD3, HSD11B1, CYP19A1, ROCK1P1, MAP4K5, HDAC2, IGFBP1, MARCKS, SYK, RORA, GGN, METAP1D,
DDIAS, OSM, RBMX, FABP9, RUSC2, DAAM1, CEP72, SGK2, SYCE2, HIVEP3, LY6K, VCX2, CLMP, USP9X, FOXO3, SLC2A13, TP73, DLX4, RASSF10, HDGFL3, DUSP1, NDUFS7, CDO1, SPRY4, FOXP1,
DDX39A, TLR8, EP300, LEF1, MDH2, CLDN4, RDX, MYH2, MMUT, HMMR, STK4, FDFT1, PRAME, MUC2, DNM1L, PLA2G1B, TOX, PAF1, SEMA4D, SLCO6A1, NR2C2, EBF1, DCAF12, MCM4, CTSC,
RAD50, RAB23, SEMA5A, BAGE2, ING1, LCN1, RPP40, UPK3A, MYOG, BAG4, CFAP100, TTF1, EYA2, TARBP2, GOSR1, OVCA2, ENTPD3, SKI, KIFC1, VIL1, CMBL, UBE2F, TRAT1, IL2RG, IMP3,
ACTL8, ERGIC3, MIRLET7B, ADGRF1, ZNF124, EAF2, EPB41L2, ALDH1B1, SALL1, ANLN, LETM2, GNB1L, SNRPB, DNAJA3, PSMA5, TUBD1, ZNF311, ACOT8, ZMIZ2, MYO7B, GON4L, MED1, ELOA3P, SAMD14, DENND2D,
RPS11, RELCH, TMEM100, CD5L, PRDM11, TM4SF4, ADGRF5, UCKL1, NCOA4, UCK1, SEC14L3, BEST2, TBL1XR1, UFL1, ITGB5, KHDRBS2, PAX9, A2M, SMARCC2, GJC1, EPB41L1, ADAMTS8, CCAR2, UCK2, ARID2,
VGF, CEP43, RAP1A, MALT1, ARHGEF1, TMOD4, TNIK, ENTPD1, PKP3, CERS2, TIAM1, LPCAT1, PSMA1, SLC17A5, CBX3, ZNF746, ZNF79, SYCE1, CHCHD7, RNF20, KDM8, PTBP3, SMARCC1, PTRH2, TLE1,
NOP58, ARPC5, BTBD2, KRT10, PRPF40B, CLDN10, TLE5, MED12L, PGM1, DOK3, MYEF2, CRHR2, NAE1, SPC24, CSNK2A2, POLR2J, BRIX1, FRZB, KCNMB3, MAPKAP1, CDH8, CSNK2A1, KLK14, FMNL3, CLCN3,
RPS9, KIAA1217, ANKRD49, FTSJ3, THSD7B, SMYD3, FGF12, KRT17, ARHGEF5, MS4A8, NELFCD, PPIE, ASCC3, PRDM5, GIMAP8, PJA2, ESRP2, CFAP45, GFAP, PCSK4, SARNP, PSMD1, FMNL2, UACA, MUTYH,
PMPCB, RAP2B, SSBP2, SOCS6, PALD1, EHD1, CLEC1B, FMNL1, MIR27B, FRAT1, RASEF, SLIT2, CALD1, SULF1, ZFX, LGALS4, SPDEF, YJU2B, PCDHGA12, MIR107, IQSEC1, HDC, RASGRP3, MADD, AMACR,
DST, KCNH8, FBXO11, RASSF3, TGFBRAP1, SCRN3, PIK3CG, EN1, MIR10A, API5, INHBB, PRKAA2, ASAP3, SLC3A2, ACRBP, TRA2B, BRD9, NUS1, DIAPH2, MPP3, CCT5, CAD, CMTM3, KMT5A, USP22,
TNFAIP8, SPNS2, FAU, SNAP23, GAS7, SPEG, SIAH2, CD109, IGF2BP3, PIP4K2A, BIRC6, CYTL1, CD22, DIAPH1, RPLP0, LHX6, MS4A1, RAE1, SERPINB5, RAD18, SQLE, MB, RPS14, BEST3, TFDP3,
CD1E, MIR217, SNTG1, ALYREF, MMRN2, BCL6, PRKAR2A, LHX2, C5AR1, PLAGL2, MYBPH, ADGRA2, GUCY2D, PMAIP1, PSMB5, SVIL, CITED4, ST6GALNAC1, YWHAZ, CDH10, PRAMEF6, U2AF1, BPGM, MYBBP1A, ITPKA,
DYRK3, RHOT2, SCGN, ADGRL2, SMC4, CNRIP1, VIM, OCIAD1, COX8A, GALNT16, HORMAD1, EIF5, CCNL2, TSPYL5, CPNE3, ATP6V1C1, TNFRSF1B, SMARCB1, ACP1, NUP107, PDIA4, DDX19B, POLR2G, KLF17, UBE2M,
ALDH1A2, POLE2, TAF1B, FBXO42, LOXL2, VWA5A, ATAD2, GINS4, B4GALT6, ATP11C, IRAG2, UGT2B17, MIRLET7D, EVX1, MFGE8, EFHD1, RPRM, PPA1, EEF1A1P6, SDK1, NHERF4, MYL12A, GSPT2, SAR1A, ATP11A,
PSMB4, KMO, FUS, PTGDR, CHRM5, PRPF6, SRPK2, NF1, SNRPE, KMT2B, PKNOX1, HTR1E, HHAT, OLFM1, CLCN2, ATP5F1D, SNRPA, MYOD1, OPN3, CKB, TMEM53, ZNRF3, FGF3, SOS1, MIR190A,
SNTB1, LIPH, CD99, FMN1, SV2B, CDK5RAP3, IFI6, CCNB3, CENPA, RAB1A, MYO10, SNX10, HIC1, ADARB1, PLAAT4, ZBTB33, CD5, MAP3K2, JPH4, NCAN, FANCF, LMTK2, KHDRBS3, GRIK3, TSPYL4,
RNF111, PRDX6, NXF1, PIK3C2B, VCX3B, SNPH, RPL19, ROR1, GREM1, TAL2, NOP2, LIMD1, WDR77, BAG5, EDN2, HOXA6, SERPINB6, ACIN1, LRP6, PTPN1, TENM2, VCX3A, MS4A3, SETD1A, NUSAP1,
SF1, CYP3A43, DEPDC1, RUBCN, GLI3, NEK9, TIMMDC1, SLC14A1, CLDN15, RBBP7, CALCR, MIA3, PRKAG3, CST3, PF4V1, MIR187, CHST15, CKM, SLC2A3, ASPM, SOAT2, PPP2R5A, CDR2L, AZGP1, CYP21A2,
EEF1A1, NKX1-1, TMEM176A, BAG2, RBBP6, KIR2DL2, MUC17, COPB2, ARHGAP26, NF2, NUTM1, TRIP13, SLC1A5, CD2, TUBA1C, GIMAP6, TM4SF5, ACP4, LXN, TUBG2, CDV3, ST18, TCF20, SLC35D2, NT5C,
SCRIB, ARF4, P2RY14, PMEPA1, SIK2, SEMG2, NRG2, DGKA, ATG2B, GJA4, TUG1, CCDC88A, HMOX2, ABL1, ARHGAP10, PYCR1, PAPPA2, CCN6, TBX2, CDR1, SPARCL1, ILKAP, PBK, PDCL2, CAPN2,
SHARPIN, GLO1, KRT4, PTGER2, ALPK2, VSIG4, UGCG, TRPV4, DCAF1, CST4, MDM4, CHST14, HLA-DMA, NANOS1, TNFRSF10D, NUAK1, CREM, RARRES1, NEUROD2, TRPC3, USP14, ADAT2, ENDOG, STRAP, ABCG4,
TRIM24, CTTN, MXRA5, DNAJC6, MBIP, BAMBI, SERPINH1, MYL6B, LPP, SGK3, STK32B, MINDY3, BACH1, BTG1, TRIM31, CBX2, GOLM1, FLOT1, TAF5L, SLC6A18, GP6, HTR1A
